Gene set: PMC9528698-NIHMS1835045-supplement-Supp Table 21 2.xlsx-TTN control-Gene TTN
Species: Homo sapiens
Database: Enrichr library Rummagene kinases
Study: PMC9528698
Set type: gene sets mined from supplementary tables of open-access papers
Resource: https://rummagene.com/

Genes (234):
AASS ABCA6 ABLIM3 ACSM1 ACSM3 ACTA1 ADAMTS5 ADGRD1 ADHFE1 ADRA1B AFF3 AGMO AKT3 ALDH3A2 ALDH6A1 ALDH7A1 ANGPT1 ANKRD29 ARHGAP10 ARHGAP25 ARHGDIG ARHGEF26 ARHGEF28 ARL15 ATOSA
ATP10D BDH1 BMP4 BNIP3L BTBD8 CARMIL1 CAT CBLN1 CCDC28A CCDC68 CCND3 CCNG2 CCSAP CDH2 CEP44 CFAP54 CFH CFLAR CHST7 CISD2 CNBD1 CNTN4 CORIN CP CPXM2
CRACD CRADD CREB3L4 CRELD1 CRISPLD1 CSRNP3 CTDSPL CXCL13 CYP19A1 CYP2U1 CYP4B1 DCDC2C DEPP1 DOCK5 DOCK9 EFCAB7 EFHD1 EMILIN3 ENOX2 FAM117B FAM13A FAXDC2 FBXO42 FGD4 FKBP5
FMNL2 FMO3 FOXO3 FXYD1 GALNT15 GATA6 GBP1 GBP2 GBP3 GHR GLT8D2 GPBAR1 GPM6B GRB10 GREB1 GUCY2C HBP1 HEY1 HLF HMGCLL1 HPS3 HS3ST1 HSD17B11 HTR4 ICA1L
IGFBP2 IGFBP3 IGFBP5 IL16 IQGAP2 IRAK3 IRF6 IRS1 IRS2 ITGA1 ITGA10 ITGB8 JCAD KALRN KBTBD12 KCNJ13 KCNQ3 KCTD3 KDM3A KIF24 KIF5C KIRREL3 KLHL24 LAMA3 LAMB1
LIFR LIN7A LIPH LRRTM4 LYPD1 MAMDC2 MAP2 MASP1 MB MED13L MEOX2 MISP3 MLLT3 MME MOB3B MTSS1 MTUS1 MUSK MXI1 MYLK3 N4BP2L1 NCKIPSD NPPB NRXN3 OGFRL1
PCOLCE2 PCSK6 PDE8B PDK4 PDP1 PDZRN4 PFDN4 PI16 PIK3CA PIK3IP1 PIK3R1 PLB1 PLXNA2 PNPLA7 PPM1B PPP1CB PPP2R2B PREX2 PRIMA1 PRPS1 PRR16 PRRG3 PRRG4 PRTG PTPDC1
PTPN13 RADIL RAMP2 RARB RASSF4 REXO5 RFTN2 RGCC RGS11 RMND5A RNF115 RPS6KA2 SALL3 SCN7A SESN3 SEZ6L SGIP1 SH3RF3 SHROOM3 SLC10A6 SLC1A3 SLC22A15 SLC25A18 SLC25A45 SLC44A1
SLC44A5 SLC46A3 SLC4A8 SMPX SNAP91 SORBS1 SORCS1 SORT1 SPEF2 SPINK13 STK17B SYNPO2 TCP11L2 TFDP2 TIPARP TLL2 TLR5 TMEM123 TMEM132C TMEM71 TSC22D3 TXNIP U2AF1 UACA USP53
USP54 UTRN VXN WASF3 WNK3 ZBTB16 ZMAT1 ZNF438 ZPLD1
